Organism: Danio rerio
Source: FishEnrichr library Phenotype GeneRIF Predicted zscore
Set type: genes predicted for the term from their co-expression with genes already linked to it

Genes (106):
wnt5b, col4a5, foxi3a, fgf4, akt2, fzd7a, krt8, fbl, wls, lama1, dpy30, lamb1a, elavl1a, smarca4a, ptch2, lft2, foxa3, yap1, dlc, snai1a, frem1b, naca, alcamb, nom1, sox32,
her8a, ephb4b, plod1a, id1, wnt3a, rax, net1, gli2b, hdac1, actl6a, her1, atp1a1a.2, hes3, cers2b, foxc1a, gsc, lig3, greb1, bmp2b, nucleolin, lft1, lfng, rbmx, fgfr1a, selenoh,
cdx4, dlx3b, rhbg, panx1a, nkx2.7, gpc4, tfap2a, tp53, meis3, arf1, ssrp1a, hspb1, ism1, cyp2aa9, sae1, gspt1l, paics, sec31a, msgn1, gata2a, crabp2b, igf2bp1, irx7, dld, pes1,
ewsr1a, vangl2, nkx6-1, metap2b, ybx1, sulf1, myf5, col18a1a, cldne, neurog1, efnb2b, olig4, nog1, hoxd4a, hoxb1a, nop10, cdkn1ca, ajuba, gata6, gar1, bms1, smo, akap12b, gata3, frem3,
rps19, sfrp1a, meox1, e2f7, col4a6, sp9

Set: pharyngeal pouch 3
